Thymus-capillary Endothelial Cell
Homo sapiens, Enrichr library Tabula Sapiens

Set type: marker genes of a cell type
Resource: https://tabula-sapiens-portal.ds.czbiohub.org/

Genes (100):
RPS24, RPL7A, RPS6, DDX5, ZFP36, RPL9, ADIRF, FAU, RPL39, RPL13A, VIM, MT-CO2, RPS9, VWF, RPS11, RPS8, RPS28, RPS29, MT-CO3, IFITM3, MT-ND1, MT1E, RPL19, MT-ATP6, A2M,
RPS27, EPAS1, MT-ND3, CD59, CD36, EEF1A1, ITM2B, RPS15A, RPL32, MT-CO1, RPS3A, B2M, TXNIP, MYL12A, HLA-B, MT-ND2, RPL36, HLA-E, EIF1, RPL11, FTH1, RPS13, MT-CYB, MT-ND5, RPS3,
IFITM2, S100A6, PTMA, RPS2, CALM1, RPL35A, PECAM1, RPS15, SPARCL1, RPS19, CD74, RPLP1, MT-ND4, TMSB4X, RPL37, RPS23, TIMP3, RPS7, GSN, TMSB10, KLF2, RPL3, RBP7, NHERF2, RPL37A,
SRP14, RPL41, RPL8, RPS4X, RPL34, RPS27A, TPT1, IFI27, RPLP2, RPS14, RPL28, RGCC, BTNL9, CAV1, FABP5, H3-3B, FCN3, RPL30, ID1, FABP4, RPS18, RPL12, MYL6, RPS20, MT2A
